# vitamin D response element binding

Organism: Bos taurus
Source: Gene Ontology annotations
Aspect: molecular function
Evidence codes: IBA biological aspect of ancestor; IEA electronic annotation

Binding to a vitamin D response element (VDRE), a short sequence with dyad symmetry found in the promoters of some of the cellular immediate-early genes, regulated by serum.

Genes annotated directly (2):
- RXRA (retinoid X receptor alpha): contributes to, IEA
- VDR (vitamin D receptor): contributes to, IBA

Identifier: GO:0070644
Synonyms: VDRE binding
Parent terms: is a RNA polymerase II cis-regulatory region sequence-specific DNA binding
